ZNF726 (zinc finger protein 726)
Homo sapiens, ChEA3 tissue library, colon

Content: genes co-expressed with the factor in samples of this tissue

Co-expressed genes (300):
SLC35E3, RP11-307A17.2, SAG, ZNF382, ZNF26, CFAP74, RPS6KA5, MYLK3, CCDC122, HNRNPA1P54, ZBTB8B, ZNF793, PGBD4, ZNF506, FAM221A, NPFFR1, FAM228B, SHISA9, TMEM192, ZNF383, ZNF850, C2orf81, WDPCP, SSTR2, WDR31,
ZNF445, MTO1, SLC36A2, ZNF527, TRIM73, TSPAN10, CYP1A2, ATXN3, KYNU, NANOG, HELB, FTO, GALR1, CTC-539A10.7, KIR3DX1, ZBTB8A, YWHAQP5, MLANA, INTU, HTN1, USP8, MAS1, ASB3, CEACAM22P, AC110926.4,
SLC26A8, CA5A, SVOP, KLRD1, WTIP, MCF2L2, PKD1L2, ZNF426, CYP4F8, TTC7B, SLC27A5, RP11-586D19.1, CLN5, CRX, P2RX5-TAX1BP3, MTRFR, CTD-2521M24.4, GOLGA6L22, ZSCAN30, TRMT9B, FAM241A, TMEM212, CYP3A43, ZNF347, AL354828.1,
ZNF554, AS3MT, CACNA1A, RP11-624J6.2, TCF23, RP11-169L17.3, LDHAL6CP, ADAMTSL3, TRIM72, CFAP251, ZNF665, CFAP97D1, MORN3, GABPB2, RP5-1000K24.2, NEDD4, KCNB1, KIAA1328, TERB1, C5AR2, CYB5R5, PLA2G2C, KIF6, CCDC125, RP11-570L14.1,
AP1M1, FLG2, SCAND2P, DENND2C, OPA3, FRK, KCNG4, CNKSR3, OLA1P3, ZNF891, KCNA7, ZNF774, RILPL1, VWA5B1, CHST12, TMEM116, ARL10, ADAM32, TMEM45A, ACBD7, HTN3, ZNF562, MORC4, NME7, METTL21A,
FRRS1L, CFAP221, RPAP2, SCD5, RP11-77H9.1, CYSLTR1, KIAA2012, ZDHHC15, RHD, PRND, ZNF766, SLC4A8, FAM227A, RIPPLY3, ODF2L, GADL1, CCDC27, TOGARAM2, LRRC57, BEND2, CCDC144A, ZNF670-ZNF695, PLEKHD1, ZNF713, MIPOL1,
MAB21L3, AC111200.2, TAF8, LAMB4, ZNF8, SLC19A4P, HINFP, FGF13, HNRNPA1P40, C8orf34, RBM22P2, SFXN2, ORC4, GRM6, ZNF765, ORAI2, ZNF843, PXMP4, ZNF419, PCDHA4, C15orf40, DRC8, ADGRD2, STK33, OPRM1,
PPP5D1P, SEC14L6, UNC13C, PDE6A, KCNJ6, CIMIP5, SLC4A5, PPIAL4G, LYRM4, RP1-34L19.1, TNFRSF9, TCTN1, OR7D2, CACNG8, AL023806.1, YIPF4, CFAP107, ZNF791, L3MBTL4, PARP15, ZNF99, TMEM78, AGO3, EYS, RNF222,
SLC7A14, UNC80, CA5B, ZFP14, FAM153CP, PCDHA9, DNAAF1, ZNF101, SRD5A1, AP4S1, DNAL1, CCNB3P1, A2ML1, ZNF70, DMC1, C12orf76, CTD-2554C21.2, SLC1A6, ZNF225, GRAMD4P3, CTC-281F24.3, CSPG4P12, CCL16, FAM221B, CCDC90B,
LCLAT1, EFCAB6, NIFKP4, ZKSCAN3, ZNF677, ZFP82, ZNF788P, FBXO48, RP11-111M22.2, RNF115, C2orf92, ZNF431, TCAF2, MGAT4C, RP11-231P20.2, CA6, CATSPERG, SLFN12L, GFOD2, XPNPEP3, PAAF1, RNF125, RP4-701O16.5, CCDC30, CSMD3,
CFAP69, RILPL2, CRPPA, GTF2IP11, TMC2, TMEM213, XKR4, NKAP, CFLAR, RP11-124D2.7, INO80C, C4orf36, ASTN2, TMPRSS11B, FAM74A4, POTEC, AP003068.18, AP006285.1, AP006285.2, NEK5, RAD51D, CYP46A1, HAP1, STAC2, AACS,
TPTE2P2, ZNF66, AC005176.2, ABCA13, LINC03042, CNR2, MPV17L, RP11-58E21.1, LRCH3, OLAH, DOCK8-AS1, MYCBPAP, RP11-354K4.1, CA14, GTF2IRD2, HMGB1P39, ZNF667, ZNF583, PLEKHA5, ZNF716, LYRM7, LIN28A, AKR1B15, EFCAB12, HEMK1
